Gene set: Juvenile Angiofibroma
Species: Homo sapiens
Database: Harmonizome dataset DisGeNET Gene-Disease Associations
Link: https://www.disgenet.org/browser/0/1/0/C4721413
Set type: disease
Association: gene-disease associations curated from genetic association studies
Measurement: genetic association by data aggregation from genome-wide association and other genetic association studies

Genes (44):
ABL1, ACAN, AHR, AHRR, AURKA, AXIN2, CCL2, CCN2, CIC, COL1A1, COL1A2, COL3A1, CTCFL, CTNNB1, DCN, EGF, ERBB2, EREG, FOLH1, FOXO4, GSTM1, HRAS, IGF2, LHCGR, MDM2,
MED12, MEN1, MLH1, MMP9, MTOR, MYC, NCOA2, P4HA2, RPS6, S100A7, STAT6, TBCK, TIMP1, TIMP2, TP53, TSC1, TSC2, TSHZ1, VCAN
